# ATP6V1E2

Organism: Homo sapiens
Source: miEAA, miRTarBase mature

microRNAs (1):
- hsa-miR-3200-3p
